GO term: compound eye cone cell fate commitment
Species: Drosophila melanogaster
Database: Gene Ontology annotations
Description: The process in which the cone cells of the compound eye, the lens-secreting cells in the ommatidia, adopt pathways of differentiation that lead to the establishment of their distinct cell type.
Identifier: GO:0042676
Parent terms: is a cell fate commitment; part of compound eye cone cell differentiation
Aspect: biological process
Evidence codes: IMP mutant phenotype; TAS traceable author statement

Genes annotated directly (2):
- ru (roughoid): involved in, IMP PMID:10887159
- sv (shaven): involved in, TAS PMID:11105896
